# Tbx19 (T-box 19)

Organism: Mus musculus
Source: TFLink, small-scale evidence

Targets (1):
- Pomc (pro-opiomelanocortin-alpha): chromatin immunoprecipitation assay, inferred by curator [GTRD, TRRUST]; PMID 27924024, 29087512, 11290323
